Transcription factor: POU4F2 (POU class 4 homeobox 2)
Species: Homo sapiens
Database: ChEA3 tissue library, skin
Content: genes co-expressed with the factor in samples of this tissue

Co-expressed genes (300):
ADAD1, LRRC53, CSMD3, GRAMD4P3, HTN3, SLC17A6, TERF1P3, TBC1D32, PACRGL, OR4A14P, ADGRG4, DDX4, RIMS2, RP11-241F15.3, TOPAZ1, RP11-287F9.1, HTR1F, KCNE4, ANKRD36BP2, PNPT1P2, CTB-95D12.1, SMIM21, ANKRD20A10P, TBC1D8B, TRIM49D1,
SLC10A5P1, HTN1, SPP2, LRTM3, MTCO3P39, MTND2P33, TMEM212, RP3-399J4.4, AP002962.1, SRRM1P3, RP11-526A4.1, ASTN2, C18orf63, MTND6P5, SGO1P1, MS4A12, AC008565.1, STARD8, RP3-474G15.1, RPL12P9, RP4-566D2.1, DEFB105A, RP11-225N10.3, WFDC11, TRIM22,
MTND6P17, VN1R90P, NF1P1, SRRM1P2, RP11-231I13.2, GTF2IP2, RP11-478B9.2, SEC63P2, MAGEB4, ZPBP, TDRD15, ZSCAN30, REXO1L1P, CBLN4, TMEM182, CYLC1, AL022344.2, OR2AL1P, TRIM53BP, MTND4P31, RP11-715F3.1, TLK1P1, SLC7A13, RP11-213G2.5, OTOR,
YIPF7, CYLC2, ATP5F1AP10, NEDD4, GABRR3, RP11-769N22.2, RPS4XP5, SULT1B1, MTND4P18, RP11-10F11.3, SCD5, HNRNPH3P1, OR11A1, MTCO3P4, RPF2P2, AC113618.2, KCNV1, MTND2P25, MTCO3P10, AC019178.3, GARIN3P1, RP11-738O11.9, ARHGAP15, OR6C71P, RBFOX1,
RP11-338N12.1, MTND5P31, OR4A18P, MTND5P9, RP5-837O21.2, NXNL2, SGO1P2, RP11-22C8.1, TRAPPC3L, BX682235.1, GABRB1, SPZ1, OR52E7P, CCDC34P1, BMI1P1, AC013470.6, OR4G3P, POTEM, MYO3A, PHOX2B, GABRG1, HMGB3P5, NPM1P10, XXYAC-YM21GA2.1, RP11-1217F2.17,
OR6C76, FMO11P, MTND6P16, RP11-1217F2.22, RP11-749H20.3, RP1-232L22__A.1, MTND5P33, MTND2P5, RP11-430C1.2, IQCF3, RP3-521E19.3, RPL6P8, ASB4, MIPOL1, CCDC169, RP1-60G11.1, GTF3AP6, AC016561.1, RP11-963H1.1, AGGF1P10, GRAMD4P7, CYP46A1, CTC-311G1.1, RPL12P22, PAQR9,
CIR1P3, MTCO2P18, VN1R110P, SLC35G3, RP11-674I16.2, VN1R8P, RP11-950K24.2, RP11-399D15.1, RP11-84O12.3, SEMG1, AC012497.2, PAICSP7, SLC17A1, AGGF1P9, MTND5P24, KPNA5, NOP56P2, RP11-375N15.1, XKR3, CCDC172, RP11-474C8.5, ZDHHC15, SPAM1, RP11-68D16.2, FCRL5,
RP11-471G13.5, SOD2, BCO2, MTND6P9, CCDC122, FRK, KATNBL1P1, MTND6P12, RP11-163O19.16, RP11-273P3.1, MTND6P19, OTC, AC007204.3, HNRNPA3P13, LRRC72, MTND5P35, CMB9-14B22.1, ZNF840P, MTND5P17, XRCC2, CXorf66, ASB17, RP11-424I3.1, SLFN12L, CTD-2343P13.1,
BRDTP1, CENPUP1, F13B, RP11-1267H10.4, LDHAL6CP, RP11-104D21.2, VN1R31P, MTND6P11, PSMA8, OR12D3, ADCYAP1, RP11-108N13.1, RP1-107N3.1, ELL2P2, RP11-395A23.1, MTND6P13, FSIP2, RP11-342F21.1, OR5BN1P, AGGF1P5, IZUMO3, ABO, AC009091.1, AL672296.1, UGT2B27P,
OR4K6P, BCAS2P3, MED6P1, CFAP69, RP11-305A4.5, SLC5A4P1, MTCYBP12, RP11-496D1.2, MTCO3P45, TRIM49B, FMR1NB, MTND6P25, TEX47, ADAM2, EIF5P2, RP13-157F18.2, CABS1, BTBD7P2, CIR1P1, ANKRD18EP, VN1R92P, MTND5P6, RP11-618I10.1, LINC03043, RP11-325P15.2,
CFAP54, ASXL3, OR4K2, RP11-707M1.1, PPP1R2B, CTD-2356P16.6, OR10R1P, TRIM60P16, POTEC, MTND5P7, OR4A48P, HORMAD2, INTU, HTRA4, VN1R11P, KLHL1, ATP9B, CTD-2335L22.6, NEXMIF, RP11-107P7.2, MTND2P19, RPS6P21, OR4G1P, LARP1BP2, SNAP91,
TECRL, RP11-3D23.1, MTND6P2, RP11-23F23.3, RP11-1030E3.2, SLC16A2, OR4A3P, WDR95P, ODF2L, BLOC1S6, MAGEB18, LTV1P1, RP11-1152B5.1, OR2A2, LHX8, RPL23AP56, RPL17P49, RPL23AP31, RP4-791C19.1, TERF1P2, CIR1P2, MTATP6P18, CCDC144A, SKINT1L, MAB21L3
